AMARANTH
Homo sapiens, DGIdb

Targets (6):
- EHMT2 (euchromatic histone lysine methyltransferase 2): DTC
- EYA2 (EYA transcriptional coactivator and phosphatase 2): DTC
- FEN1 (flap structure-specific endonuclease 1): DTC
- POLI (DNA polymerase iota): DTC
- POLK (DNA polymerase kappa): DTC
- USP1 (ubiquitin specific peptidase 1): DTC
